# congenital disorder of glycosylation Ij

Organism: Saccharomyces cerevisiae S288C
Source: Alliance of Genome Resources disease annotations
Evidence codes: IEA electronic annotation

A congenital disorder of glycosylation I that is characterized by hypotonia, intractable seizures, developmental delay, microcephaly and severe fetal hypokinesia and has material basis in homozygous or compound heterozygous mutation in the DPAGT1 gene, which encodes UDP-GlcNAc:dolichyl-phosphate N-acetylglucosamine phosphotransferase, on chromosome 11q23.

Associated genes (1):
- ALG7 (UDP-N-acetylglucosamine--dolichyl-phosphate N-acetylglucosaminephosphotransferase): implicated via orthology, IEA based on Alg7 (Dme), DPAGT1 (Hsa)

Identifier: DOID:0080562
Synonyms: CDG1J; CDG Ij; CDGIj; congenital disorder of glycosylation 1j; congenital disorder of glycosylation type 1J; congenital disorder of glycosylation, type IJ
Parent terms: is a congenital disorder of glycosylation type I; is a autosomal recessive disease
